# Bleeding Ulcer

Organism: Homo sapiens
Source: Harmonizome dataset DisGeNET Gene-Disease Associations
Set type: disease
Association: gene-disease associations curated from genetic association studies
Measurement: genetic association by data aggregation from genome-wide association and other genetic association studies

Genes (16):
- ACE (angiotensin I converting enzyme)
- AGT (angiotensinogen)
- APC (APC regulator of Wnt signaling pathway)
- ATP12A (ATPase H+/K+ transporting non-gastric alpha2 subunit)
- ATP4A (ATPase H+/K+ transporting subunit alpha)
- BCL2 (BCL2 apoptosis regulator)
- CHST2 (carbohydrate sulfotransferase 2)
- CYP2C19 (cytochrome P450 family 2 subfamily C member 19)
- EDN1 (endothelin 1)
- IL1B (interleukin 1 beta)
- MT-CO1 (mitochondrially encoded cytochrome c oxidase I)
- PTGS1 (prostaglandin-endoperoxide synthase 1)
- PTGS2 (prostaglandin-endoperoxide synthase 2)
- SLCO1B1 (solute carrier organic anion transporter family member 1B1)
- STING1 (stimulator of interferon response cGAMP interactor 1)
- TNF (tumor necrosis factor)

Link: https://www.disgenet.org/browser/0/1/0/C0333291
